Organism: Homo sapiens
Source: ChEA3 tissue library, adipose
Content: genes co-expressed with the factor in samples of this tissue

Co-expressed genes (300):
C17orf75, ZNF542P, PSTK, TYW5, THAP6, C9orf85, RPL23AP82, COG6, PRR3, ZNF684, ZNF677, ZKSCAN3, ARSG, LRRC37A5P, SPATS2, GCNA, TMEM116, IMPG2, SNIP1, CCT6B, SLC51A, ZNF225, ARHGEF9, ZNF623, IFT81,
ZNF639, ZNF585B, LRRC57, DNAJC10, SPEF2, PCBD2, ZNF134, ZNF549, RNF170, RPAIN, ZNF486, ZNF667, SLC30A4, TLCD5, TCEANC2, TTC8, ZNF616, ZNF681, RPL23AP7, HRH4, FUT8, ZNHIT3, TCTN1, ZNF555, ZNF738,
PUS10, AK9, ZNF669, ZMYM5, LINC00933, CLCC1, ZNF605, BP-21201H5.1, ZNF665, TADA2A, CEP76, ZNF175, ZNF230, ZNHIT6, MTRF1, DPY19L3, SCAI, WDR17, CHEK2, ZNF470, TMPRSS11BNL, TTC23, FAM227B, SLC25A53, MAP3K13,
LRTOMT, ZKSCAN5, FAM47E, ZSCAN30, ACTR3B, EXOSC2, EXOG, FUT2, ZNF674, TMEM67, POFUT3, RRAGB, LRRC28, ZFP14, CCDC150, BRAP, ZNF587, LPAL2, NUP42, PPP5D1P, DENND2C, SPACA9, TM2D3, ZNF660, HDAC8,
ISG20L2, ZNF626, ODF2L, SLC2A11, PACRGL, CNBD2, PTCD2, ZNF773, ZNF114, SCRN3, CA6, PSPN, RP11-722G7.1, HYKK, NTPCR, RNF115, NMNAT1, CTD-2542C24.2, ZNF620, MTNAP1, MTBP, STPG1, HDIP1, ADGRD2, VPS35L,
ZGRF1, GOSR1, SLC9B1, RP11-231P20.2, FAM217B, MTAP, KIF3A, SPRYD4, GPATCH1, RP5-1000K24.2, PHAX, CDC20B, ZNF544, DAND5, KIAA0753, ZNF716, GMEB1, XPNPEP3, ZNF554, TCEANC, CLNK, L2HGDH, RP11-169L17.3, CYP27C1, ZFP42,
SSBP2, POLR3K, OGG1, ZNF606, ACP6, ZNF439, ELP2, RP11-339B9.1, MSS51, RIMOC1, MAPDA, SLC60A2, ZCWPW2, WDR19, TSEN2, GFOD2, IGHVII-20-3, DZIP3, ZNF713, AL049794.1, ZC3HAV1L, CMC2, FIRRM, ANXA13, ZNF69,
OPHN1, UBE3D, ABCC13, FLACC1, NSRP1, UTS2B, DCDC1, PRR27, THOC5, MISO1, INIP, MRPS5, TMEM106B, PPHLN1, SLC19A4P, RNF222, NPB, CDH17, GTF2H2, ZNF197, ACBD7, PEX26, C4orf36, ZNF321P, CCDC77,
ZNF136, RP1-274L7.4, ZNF776, DFFB, GTPBP10, RP11-624J6.2, LINC02898, DNAI4, PTGES3L, NKAPD1, ANKRD13C-DT, ZNF365, EFHC1, GABRB3, AC009967.3, ZNF567, BCL2L15, PRR19, PTPDC1, TRMT10B, ZFP82, RP11-444E17.6, ZNF487, TMPRSS11B, PAAF1,
COIL, MTCYBP28, CFAP97D1, MTFMT, VEZT, LYRM7, AP003068.18, OLA1P3, ZNF440, DNAJC16, XKR9, PXYLP1, ANKRD30B, FAM227A, ZNF347, HSCB, TSPAN31, IDO2, PAK1, ZNF519, BNIPL, SLC27A5, ZNF875, HERC2P5, GSTCD,
TBC1D32, HERC2P8, FAM120B, CDKL3, ACOXL, ANKRD62, PMCHL1, APPBP2, RRP8, DET1, MTPAP, PNPT1, RAD1, HNRNPA3P9, STMND1, GJC1, ZNF20, CCDC90B, E2F3P2, SPIN3, AC012513.4, TAS2R4, NDUFA9, AP006285.1, AP006285.2,
RPL39L, WDR5B, NIPAL2, OR7D2, RP11-153M7.3, GMPS, SEC14L5, AP1S3, DPF2, SPATA33, RP11-209M4.1, MRPS17, SLCO1A2, CYP2B7P, BIVM, ZNF280C, NVL, BEST3, RNFT2, RP3-403A15.5, ZNF418, ZNF343, C5orf22, SNTN, DBR1

Transcription factor: ZNF599 (zinc finger protein 599)
